Gene list: CCDC124
Species: Homo sapiens
Database: Enrichr library huMAP
Set type: proteins that physically interact with the named protein or belong to its complex
Resource: http://proteincomplexes.org/

Genes (11):
- EIF1B (eukaryotic translation initiation factor 1B)
- EIF2D (eukaryotic translation initiation factor 2D)
- LARP1 (La ribonucleoprotein 1, translational regulator)
- RPL10 (ribosomal protein L10)
- RPL13 (ribosomal protein L13)
- RPL7A (ribosomal protein L7a)
- RPS12 (ribosomal protein S12)
- RPS13 (ribosomal protein S13)
- RPS14 (ribosomal protein S14)
- RPS19 (ribosomal protein S19)
- YBX3 (Y-box binding protein 3)
